Set: Indolinone A
Species: Homo sapiens
Database: Harmonizome dataset CTD Gene-Chemical Interactions
Link: http://ctdbase.org/detail.go?type=chem&acc=C503753
Set type: chemical
Association: gene-chemical associations by manual literature curation
Measurement: association by literature curation

Genes (21):
ATP6V1A CCT5 CDK5 CFL1 CKB DPYSL2 DPYSL3 DYNC1LI2 ENO1 GFM1 HNRNPK HSPA8 IDH3A INA JUN LDHB MAPK1 MAPK3 MAPT PACSIN1 PDIA3
